Gene list: chromosome passenger complex
Species: Homo sapiens
Database: Harmonizome dataset COMPARTMENTS Curated Protein Localization Evidence Scores
Description: A eukaryotically conserved protein complex that localizes to kinetochores in early mitosis, the spindle mid-zone in anaphase B and to the telophase midbody. It has been proposed that the passenger complex coordinates various events based on its location to different structures during the course of mitosis. Complex members include the BIR-domain-containing protein Survivin, Aurora kinase, INCENP and Borealin. (Gene Ontology, GO_0032133)
Set type: cellular component
Association: protein-cellular component associations by integrating evidence from manual literature curation
Measurement: association by literature curation

Genes (4):
AURKC, CDCA8, AURKB, BIRC5
